regulation of intraciliary retrograde transport
Canis lupus familiaris, Gene Ontology annotations

Any process that modulates the frequency, rate or extent of intraciliary retrograde transport.

Identifier: GO:1905799
Synonyms: regulation of intraflagellar retrograde transport
Parent terms: is a regulation of intracellular transport; is a regulation of microtubule-based movement
Regulates: regulates intraciliary retrograde transport
Child terms with annotated genes: positive regulation of intraciliary retrograde transport (1)
Aspect: biological process
Evidence codes: IEA electronic annotation

Genes annotated directly (1):
- DYNLT2B (dynein light chain Tctex-type 2B): involved in, IEA

Further genes annotated to more specific terms (1):
GRK2
